Organism: Aspergillus nidulans FGSC A4
Source: Gene Ontology annotations
Aspect: biological process
Evidence codes: IBA biological aspect of ancestor; IEA electronic annotation

Genes annotated directly (2):
- ANIA_08707 (fumarase FUM1): involved in, IBA
- ANIA_06717: involved in, IEA

GO term: malate metabolic process
The chemical reactions and pathways involving malate, the anion of hydroxybutanedioic acid, a chiral hydroxydicarboxylic acid. The (+) enantiomer is an important intermediate in metabolism as a component of both the TCA cycle and the glyoxylate cycle.
Identifier: GO:0006108
Synonyms: malate metabolism
Parent terms: is a dicarboxylic acid metabolic process
